# Norum disease

Organism: Xenopus tropicalis
Source: Alliance of Genome Resources disease annotations
Evidence codes: IEA electronic annotation

An autosomal recessive disorder of lipoprotein metabolism caused by mutation of LECITHIN CHOLESTEROL ACYLTRANSFERASE gene. It is characterized by low HDL-cholesterol levels, and the triad of CORNEAL OPACITIES; HEMOLYTIC ANEMIA; and PROTEINURIA with renal failure.

Associated genes (1):
- lcat (lecithin-cholesterol acyltransferase): implicated via orthology, IEA based on LCAT (Hsa), Lcat (Mmu)

Identifier: DOID:1391
Synonyms: alpha LCAT deficiency; alpha Lecithin Cholesterol Acyltransferase Deficiency; dyslipoproteinemic corneal dystrophy; FED; Fish Eye Disease; LCATA Deficiencies
Parent terms: is a hypolipoproteinemia; is a Hypoalphalipoproteinemias
